# ZNF382 (zinc finger protein 382)

Organism: Homo sapiens
Source: ChEA3 tissue library, lymphatic
Content: genes co-expressed with the factor in samples of this tissue

Co-expressed genes (300):
FAM227A ZBTB8B ZNF766 ZNF431 RP11-74M13.4 ASB3 ZNF549 ZNF70 VPS53 ZNF713 ZNF426 SLC35E3 TRIM72 GABPB2 ASTN2 HERC2P8 HERC2P5 TAS2R4 ZNF169 XPNPEP3 KPNA5 ZNF26 GOSR1 ZNF587 CCDC30
CFAP54 ZNF667 ZNF791 FSIP2 ZNF347 ZNF264 MGAT4C TPH1 RP11-2I17.1 AC010287.1 AP006285.1 AP006285.2 EYS ZNF814 ANKRD36B RP11-307A17.2 ZNF273 TSPAN10 SACK1F GUSBP3 PGM5P2 TBC1D32 ZNF493 FAAP24 ZNF850
CIMIP5 ZNF793 RP11-617J18.1 LRTOMT ADAMTSL3 HNRNPA1P54 RIMS2 PIAS2 CDH7 ETFBKMT CFAP74 SLC36A2 LINC03042 TBC1D8B FAM228B GDPGP1 CCNB3P1 ZNF665 GALR1 AMER2 MIPOL1 AC009967.3 ZNF599 CTD-2206N4.4 C6orf163
RSPH3 KIAA1328 CEP126 SLC15A1 DFFB RP11-1016B18.1 ZFP42 STK33 CTD-2554C21.2 GEMIN6 RP11-44F14.1 LLNLF-187D8.1 KIAA2012 INO80D MAST1 SPATA31G1 RPGRIP1L C2CD3 ZNF257 RASEF CTD-2521M24.4 ACOT11 ZNF283 MYT1L PPIL6
NEDD4 FTO LPO ZNF568 CYP27C1 CTD-3105H18.14 TLCD3B ICA1L SYNPO2L RP1-296G17.3 PGBD4 PSMA6P1 DPYSL5 FAM161A TRMT9B TUT4 ZNF708 OLA1P3 CARF BNIPL MTRFR ST8SIA5 MAB21L3 TMEM182 SHISA9
RP11-354K4.1 TRIM73 KCNC4 MARVELD3 GON4L RIC3 MAEL TMEM45A CICP27 ASB11 CSPG4P12 IYD LPAR4 AL590235.1 GCM1 LRRC10 PALS2 UBN2 KCNK12 LRRC37A3 UTS2B AC004980.9 PCDHA4 ERV3-1 RPAP2
NRDE2 KLF2P4 METTL2B KCNH6 SPATA31A7 RAD50 LRRC57 CCDC90B TRPM7 CELF4 GRK7 RP11-749H20.3 ZNF90P3 GTF2IP11 ZFP14 LCTL GLB1L3 ZC3H8 DPPA4 NANOGP1 CYP20A1 SLC16A7 GRM6 USP49 MYO15A
RP11-762H8.2 ERCC6 AGO3 MAK SEZ6 UNC80 MPV17L CFAP221 SYT12 GVQW1 CNKSR2 ATP9B RNFT2 OR4A14P SMAD2 PCDH11X DUOX1 SLITRK5 MAPKAPK5 RP11-203I2.2 RP11-124L9.1 FZD3 TCERG1L APOBEC2 WDPCP
CYSLTR1 HYPK SPATA33 PIP5KL1 STPG1 PRRG4 FEM1A L1TD1 RP11-455G16.1 TMEM239 ZNF675 ZYG11A CELF5 POU5F1P4 TERF1 ZNF519 POLR3DP1 PCDHGB6 PAQR5 PDZD7 MED28 ZNF141 SFT2D2 ASH1L POLR2J2
TMEM145 METTL21A DOCK7 HTR3B ANKRD36 EXOSC6 ZNF649 ZBTB8A RAD51B RP11-360O19.5 KRABD5 TTC34 FLVCR1 ZNF506 RP4-673D20.3 TMEM67 RSKR HTRA4 FAXC ZNF844 VWC2 SPATA2P1 C3orf62 OTUD3 KBTBD12
SSXP10 RSBN1L FAM241A RP3-454G6.2 AL360294.1 SMG1 CCDC125 NIPBL SLC47A2 ZNF43 ORC4 HNRNPA1P15 REPS1 CTD-2331H12.8 ZNF8 PBOV1 RSU1P2 RBM15 RP11-583F2.1 DLEU1 SEH1L KMT2C HUNK KIRREL3 ANKLE2
KCNH1 RP11-490K7.4 CABP7 PHB1P5 PCNPP5 HSPB9 NANOG HELLS SMG1P7 RBFOX3 TMEM212 ZNF552 RPH3A TTL PTENP1 RPL7P25 TCEANC2 ZNF556 NUFIP1P1 SMIM18 LRAT KCNMB2 NUP155 ZNF136 MORC4
